# immature Schwann cell

Organism: Danio rerio
Source: ZFIN single-gene phenotypes, by affected structure or process
Aspect: zebrafish anatomy

A glial cell that develops from a Schwann cell precursor. The immature Schwann cell is embedded among neurons (axons) with minimal extracellular spaces separating them from nerve cell membranes and has a basal lamina. Cells can survive without an axon present. Immature Schwann cell can be found communally ensheathing large groups of axons.

Genes whose perturbation gives this phenotype (3):
- dync1h1 (dynein, cytoplasmic 1, heavy chain 1): (decreased velocity) dync1h1<hi3684Tg/hi3684Tg>; ml2Tg; vu234Tg ZDB-PUB-121205-37
- gle1 (GLE1 RNA export mediator): (cell population proliferation decreased occurrence) gle1<hi4161aTg/hi4161aTg>; vu234Tg ZDB-PUB-160228-2
- ypel3 (yippee-like 3): (increased amount) ypel3<b1310/b1310>; vu16Tg; vu234Tg ZDB-PUB-200617-20

Identifier: ZFA:0001725
Parent terms: is a glial cell (sensu Vertebrata); part of peripheral nervous system
